MGA (MAX dimerization protein MGA)
Homo sapiens, GTRD 20.06

Method: at least one ChIP-seq meta-cluster of the factor in the promoter, -1000 to +100 bp from the transcription start site

Bound genes (2820):
A1BG, A1BG-AS1, A2ML1, AAAS, AARSD1, AATF, ABCA1, ABCA13, ABCA17P, ABCA3, ABCA5, ABCB9, ABCC4, ABCC8, ABCF3, ABHD11, ABHD17B, ABHD5, ABLIM3, ABR, AC000035.1, AC002456.1, AC002470.1, AC003101.2, AC004817.2,
AC004908.2, AC005332.4, AC005540.1, AC005625.1, AC005920.3, AC006116.9, AC006213.2, AC006974.2, AC007250.1, AC007950.2, AC008406.3, AC008443.3, AC008572.1, AC008622.2, AC008641.1, AC009133.2, AC009133.4, AC009163.7, AC009403.2, AC009812.1, AC010325.2, AC010719.1, AC010735.2, AC010913.1, AC011479.2,
AC011731.1, AC011815.2, AC012485.1, AC012506.2, AC016257.1, AC016700.3, AC016737.2, AC016773.1, AC020765.2, AC021016.3, AC022098.2, AC022364.1, AC022784.3, AC025287.2, AC025575.2, AC026391.1, AC026471.5, AC027307.1, AC058791.1, AC073263.2, AC073896.4, AC080013.5, AC084871.1, AC087190.2, AC090826.2,
AC092468.1, AC092944.1, AC093249.2, AC093424.1, AC093512.1, AC096536.2, AC099508.1, AC100793.2, AC103724.3, AC105137.2, AC107072.1, AC110285.5, AC112721.2, AC115618.1, AC116021.1, AC117394.2, AC121338.2, AC128709.1, AC131235.3, AC134043.2, AC137630.3, AC139493.2, AC245140.2, AC245452.5, ACACA,
ACAP3, ACAT1, ACBD7, ACHE, ACP1, ACSL1, ACTL8, ACTMAP, ACTN2, ACTR2, ACVR1B, ACVR2B, ADAD2, ADAM17, ADAM19, ADAM3A, ADAMTSL5, ADAR, ADAT1, ADCK2, ADCK5, ADCY3, ADCY4, ADD2, ADGRD1,
ADIPOR2, ADISSP, ADNP, ADORA2A-AS1, ADSS1, AEBP2, AF213884.3, AFAP1-AS1, AGAP1, AGFG2, AGGF1, AGL, AGPAT3, AGPAT4, AHNAK, AHSA2P, AIMP2, AK2, AK4, AK7, AKAP10, AKAP11, AKR7A2, AKT3, AL008718.2,
AL022313.2, AL023803.3, AL023806.1, AL033528.2, AL034548.1, AL049651.2, AL049796.1, AL109945.1, AL110292.1, AL135818.2, AL136301.1, AL137009.1, AL138762.1, AL138885.2, AL138995.1, AL139412.1, AL157813.1, AL157904.1, AL158152.2, AL159153.1, AL160291.1, AL160313.1, AL160408.3, AL161756.1, AL161785.3,
AL353803.2, AL356652.1, AL360012.1, AL390860.1, AL445490.1, AL449266.1, AL451085.1, AL592164.1, AL596094.1, ALDH1A2, ALDH1L1, ALDH3A2, ALDH3B1, ALDH4A1, ALDH5A1, ALDOA, ALG1L5P, ALG6, ALG8, ALKBH2, ALOX5, AMIGO2, AMZ2, ANAPC1, ANGPTL6,
ANK2, ANKEF1, ANKLE1, ANKLE2, ANKRD13A, ANKRD17, ANKRD36, ANKRD36B, ANKRD36C, ANKRD50, ANO7, ANP32B, ANP32E, ANTKMT, ANXA4, ANXA5, ANXA6, AP000347.2, AP000547.3, AP001363.2, AP002433.1, AP003068.3, AP003555.1, AP003900.1, AP005264.4,
AP005273.1, AP1AR, AP1S1, AP3B2, AP3M2, AP3S1, AP3S2, AP4M1, APBB3, APEX1, APLP1, APLP2, APOO, AQP8, ARAP3, ARB2A, ARF1, ARF4, ARFGAP3, ARHGAP25, ARHGAP26, ARHGAP45, ARHGDIB, ARHGEF10, ARHGEF19,
ARHGEF3, ARID3A, ARL16, ARLN, ARMC5, ARMC6, ARRDC2, ARX, ASAH1, ASAP1, ASH2L, ASIC4, ASPH, ASPSCR1, ASRGL1, ASS1, ASTN2, ATF1, ATF5, ATG12, ATG14, ATG16L2, ATL3, ATP10D, ATP2A1-AS1,
ATP4A, ATP5F1A, ATP5F1E, ATP5ME, ATP6V0A1, ATP6V0E2, ATP6V1A, ATP6V1C1, ATP6V1E2, ATP6V1G1, ATP7B, ATP8B1-AS1, ATP8B4, ATP9B, ATXN10, AUNIP, AUP1, AURKB, AURKC, AVEN, AVPI1, AXIN2, AZIN1, B2M, B3GNT4,
B4GALNT1, B4GALNT3, B4GALT2, B4GALT3, B4GALT4, BAIAP2L1, BATF3, BAZ1A-AS1, BCAR3, BCAS3, BCDIN3D-AS1, BCKDK, BCL2, BCL3, BCL7B, BCL7C, BCOR, BFAR, BICD1, BIRC3, BLCAP, BLOC1S1, BMERB1, BNIP3L, BORA,
BPGM, BRCA2, BRD2, BRD9, BRME1, BRWD1, BTAF1, BTBD19, BTG3, BTNL12P, BTNL9, BUB3, BX322234.2, BZW2, C10orf143, C10orf88, C11orf96, C14orf39, C15orf40, C15orf61, C17orf58, C18orf63, C19orf38, C1orf198, C1orf216,
C1orf226, C1orf74, C2CD2, C2CD2L, C2CD3, C2CD4B, C3orf52, C3orf85, C4orf33, C6orf62, C8orf58, C8orf74, C8orf82, C8orf88, C9orf72, C9orf85, CA5BP1, CACNA1B-AS2, CACNA1G-AS1, CACNB3, CACTIN, CAD, CADM4, CALHM4, CAMK2B,
CAMK2G, CAMLG, CAMTA1, CANX, CAP1P2, CAPG, CAPN12, CAPN7, CAPRIN2, CAPZA2, CARHSP1, CARHSP1-DT, CARNMT1, CASP2, CASP8, CAST, CATSPER2P1, CATSPERD, CAV2, CAV2-DT, CBLN3, CBX2, CBX4, CBX7, CC2D1A,
CCDC102B, CCDC106, CCDC120, CCDC126, CCDC137, CCDC148, CCDC162P, CCDC171, CCDC183, CCDC191, CCDC25, CCDC28B, CCDC6, CCDC8, CCDC83, CCDC91, CCKBR, CCN1, CCNE2, CCNT1, CCNYL2, CCR5AS, CCRL2, CCZ1B, CD163L1,
CD22, CD24, CD247, CD47, CD8A, CD9, CDC123, CDC16, CDC20B, CDC25B, CDC37, CDC42BPB, CDC42EP3, CDH1, CDIP1, CDK10, CDK11A, CDK14, CDK20, CDK5, CDK5R1, CDK5RAP3, CDK6, CDK6-AS1, CDKL3,
CDKN2D, CDR2-DT, CEACAM19, CELF2, CELF6, CELSR3, CENPA, CENPF, CENPT, CEP131, CEP192P1, CEP295, CEP350, CEP70, CEP83, CEPT1, CERS6, CETN3, CETN3-AS1, CFAP20, CFAP73, CFAP97D2, CFDP1, CHAMP1, CHFR,
CHML, CHMP3, CHP1, CHRNB4, CHST2, CIAO3, CILP, CILP2, CIMIP6, CIPC, CISD1, CISH, CKLF, CKLF-CMTM1, CKS1B, CLCC1, CLCN7, CLDN18, CLGN, CLIC1, CLK1, CLK2, CLN3, CLN6, CLPP,
CMAHP, CMTM3, CNIH3, CNOT11, CNOT8, CNOT9, CNP, CNTD1, COA3, COA7, COL16A1, COL6A4P1, COL9A2, COLEC11, COLEC12, COMMD3, COMMD5, COMMD6, COPS5, COPS6, COPS7A, COQ8A, CORO1A, COTL1, CP,
CPAMD8, CPEB1, CPEB1-AS1, CPNE1, CPQ, CPT1C, CRAMP1, CRLF3, CROCCP3, CRYBB2P1, CRYBG2, CSNK1E, CSPG5, CSPP1, CSRP1, CSRP1-AS1, CSTF3, CSTF3-DT, CT45A1, CT45A10, CTCFL, CTDP1, CTDSP1, CTPS1, CTSA,
CTSF, CTSH, CTTNBP2, CTU1, CUL4B, CUTA, CWC25, CXCL10, CXorf49C, CXXC1, CXXC4, CYB561D2, CYGB, CYP2E1, CYP2R1, CYRIB, CYTH3, DAB1, DANCR, DAZAP1, DBN1, DBNL, DBP, DCAF10, DCAF11,
DCAF12, DCAF17, DCBLD1, DCHS2, DCPH1, DCTN2, DCTN4, DCTPP1, DDHD1, DDHD1-DT, DDX31, DDX39B, DDX39B-AS1, DDX3X, DDX46, DDX50, DDX56, DDX59, DDX60L, DECR2, DEGS1, DENND1A, DENND3, DENND6B, DEPDC7,
DERL2, DERL3, DGAT2, DGCR8, DHDDS, DHH-AS1, DHPS, DHX35, DHX40, DIABLO, DIDO1, DIP2C-AS2, DLD, DLGAP1-AS6, DLGAP4, DLK1, DLL4, DLX1, DMAC2L, DMGDH, DMRTC2, DNA2, DNAAF4, DNAAF4-CCPG1, DNAAF5,
DNAAF6, DNAH7, DNAJA2, DNAJB3, DNAJB9, DNAJC11, DNAJC12, DNAJC2, DNAL4, DNLZ, DNPEP, DNPH1, DOLK, DPF2, DPH5, DPH6-DT, DRAM1, DRAM2, DRC3, DRC4, DRC9, DTL, DTNB, DTNBP1, DTWD1,
DTX4, DUSP14, DUSP23, DUSP28, DUT, DUT-AS1, DVL3, DXO, DYM, DYNLRB2, DYNLT4, DYRK1B, DYRK3, E2F5, E2F6, E2F7, EBAG9, EBF2, EBF4, EBLN3P, EBNA1BP2, EBPL, ECHDC1, ECHDC2, ECHDC3,
EDF1, EEF1A1, EEF1D, EEF2K, EFCAB10, EFCAB6, EFCAB6-DT, EFHD1, EGFLAM-AS4, EGLN2, EIF1AX, EIF2B4, EIF2B5, EIF3B, EIF3J, EIF3J-DT, EIF4A1, EIF4E2, EIF4EBP3, EIF4G3, EIF4H, EIF5A2, ELF4, ELL3, ELOVL3,
ELP2, ELP6, EMC1, EMC1-AS1, EMC2, EMC3, EME2, EML5, EN1, EN2, EN2-DT, ENDOD1, ENDOG, ENKUR, ENO3, ENOPH1, ENSG00000105889, ENSG00000119812, ENSG00000139323, ENSG00000140650, ENSG00000142539, ENSG00000145075, ENSG00000145391, ENSG00000145979, ENSG00000148362,
ENSG00000149557, ENSG00000156273, ENSG00000158169, ENSG00000159216, ENSG00000163602, ENSG00000168852, ENSG00000174840, ENSG00000175170, ENSG00000176222, ENSG00000178836, ENSG00000180385, ENSG00000181135, ENSG00000182814, ENSG00000184220, ENSG00000186152, ENSG00000187172, ENSG00000188086, ENSG00000197099, ENSG00000197182, ENSG00000198211, ENSG00000198948, ENSG00000203321, ENSG00000203497, ENSG00000203546, ENSG00000204060,
ENSG00000204434, ENSG00000205361, ENSG00000206549, ENSG00000213189, ENSG00000213543, ENSG00000214145, ENSG00000214559, ENSG00000215878, ENSG00000219682, ENSG00000223398, ENSG00000223473, ENSG00000223508, ENSG00000224466, ENSG00000224688, ENSG00000225046, ENSG00000225122, ENSG00000225138, ENSG00000225511, ENSG00000225850, ENSG00000226074, ENSG00000226200, ENSG00000226853, ENSG00000226964, ENSG00000227110, ENSG00000227195,
ENSG00000227685, ENSG00000227711, ENSG00000227775, ENSG00000228043, ENSG00000228144, ENSG00000228323, ENSG00000228350, ENSG00000228616, ENSG00000228624, ENSG00000228709, ENSG00000228750, ENSG00000228928, ENSG00000229407, ENSG00000229582, ENSG00000229694, ENSG00000229766, ENSG00000230084, ENSG00000230104, ENSG00000230185, ENSG00000230555, ENSG00000230710, ENSG00000231031, ENSG00000231154, ENSG00000231513, ENSG00000231643,
ENSG00000231840, ENSG00000232063, ENSG00000232332, ENSG00000232380, ENSG00000232599, ENSG00000233008, ENSG00000233108, ENSG00000233203, ENSG00000233509, ENSG00000234233, ENSG00000234261, ENSG00000234556, ENSG00000235084, ENSG00000235113, ENSG00000235189, ENSG00000235494, ENSG00000235501, ENSG00000235910, ENSG00000236153, ENSG00000236200, ENSG00000236347, ENSG00000236380, ENSG00000236514, ENSG00000236519, ENSG00000236617,
ENSG00000236790, ENSG00000236816, ENSG00000236957, ENSG00000237057, ENSG00000237265, ENSG00000237276, ENSG00000237301, ENSG00000237436, ENSG00000237601, ENSG00000238287, ENSG00000238290, ENSG00000242440, ENSG00000243193, ENSG00000243280, ENSG00000243347, ENSG00000243501, ENSG00000244009, ENSG00000244513, ENSG00000244561, ENSG00000245281, ENSG00000246877, ENSG00000247324, ENSG00000247735, ENSG00000248050, ENSG00000248092,
ENSG00000248161, ENSG00000248290, ENSG00000248668, ENSG00000249540, ENSG00000249898, ENSG00000250129, ENSG00000250535, ENSG00000250762, ENSG00000251003, ENSG00000251445, ENSG00000253669, ENSG00000253720, ENSG00000253819, ENSG00000253981, ENSG00000254013, ENSG00000254027, ENSG00000254067, ENSG00000254091, ENSG00000254275, ENSG00000254518, ENSG00000254678, ENSG00000254973, ENSG00000255139, ENSG00000255568, ENSG00000255968,
ENSG00000256028, ENSG00000256566, ENSG00000257135, ENSG00000257808, ENSG00000258125, ENSG00000258186, ENSG00000258290, ENSG00000258311, ENSG00000258404, ENSG00000258620, ENSG00000258633, ENSG00000258658, ENSG00000258790, ENSG00000259164, ENSG00000259251, ENSG00000259363, ENSG00000259405, ENSG00000259424, ENSG00000259685, ENSG00000259720, ENSG00000259755, ENSG00000260007, ENSG00000260281, ENSG00000260352, ENSG00000260493,
ENSG00000260526, ENSG00000260608, ENSG00000260874, ENSG00000261220, ENSG00000261431, ENSG00000261514, ENSG00000261549, ENSG00000261553, ENSG00000261832, ENSG00000262587, ENSG00000263627, ENSG00000264772, ENSG00000266364, ENSG00000266604, ENSG00000266885, ENSG00000267188, ENSG00000267191, ENSG00000267334, ENSG00000267452, ENSG00000267733, ENSG00000267767, ENSG00000267858, ENSG00000267905, ENSG00000268889, ENSG00000268957,
ENSG00000269054, ENSG00000269139, ENSG00000269476, ENSG00000269761, ENSG00000270330, ENSG00000270533, ENSG00000270607, ENSG00000270876, ENSG00000271361, ENSG00000271616, ENSG00000271855, ENSG00000271888, ENSG00000271938, ENSG00000272104, ENSG00000272172, ENSG00000272438, ENSG00000272679, ENSG00000272752, ENSG00000272853, ENSG00000272869, ENSG00000272933, ENSG00000273179, ENSG00000273217, ENSG00000273345, ENSG00000273654,
ENSG00000273677, ENSG00000274086, ENSG00000274259, ENSG00000274605, ENSG00000274775, ENSG00000274798, ENSG00000276087, ENSG00000277072, ENSG00000277460, ENSG00000277502, ENSG00000277755, ENSG00000278045, ENSG00000278200, ENSG00000278822, ENSG00000279119, ENSG00000279397, ENSG00000279422, ENSG00000279455, ENSG00000279584, ENSG00000279609, ENSG00000279742, ENSG00000279809, ENSG00000279901, ENSG00000279940, ENSG00000279959,
ENSG00000280161, ENSG00000280186, ENSG00000280426, ENSG00000280607, ENSG00000280671, ENSG00000280987, ENSG00000281311, ENSG00000282508, ENSG00000282728, ENSG00000282870, ENSG00000283023, ENSG00000283108, ENSG00000283117, ENSG00000283577, ENSG00000283635, ENTPD6, ENTPD7, EOGT, EP400P1, EPAS1, EPB41, EPB41L2, EPB41L4B, EPB41L5, EPCIP-AS1,
EPHX2, EPM2A, EPS8L1, ERCC6L, ERCC8, ERMAP, ERN1, ERP29, ERRFI1, ERVE-5, ESCO1, ESD, ESF1, ESPN, ESR2, ETFA, ETHE1, ETS1, ETS2, ETV2, ETV4, EVI5, EWSR1, EXD1, EXO1,
EXO5, EXOC3, EZH1, EZH2, EZR, F2R, F8, FAABTP, FAAP20, FABP5, FABP5P3, FAIM, FAM111A, FAM117B, FAM124B, FAM161A, FAM174B, FAM184A, FAM217B, FAM218A, FAM227B, FAM228B, FAM242A, FAM76A, FANCB,
FANCE, FANCL, FAR1, FARP2, FBL, FBXL15, FBXL16, FBXL17, FBXL20, FBXL5, FBXO27, FBXO32, FBXO4, FBXW4, FBXW7, FBXW8, FCGRT, FCHO1, FCHSD2, FEM1C, FER1L4, FGD6, FGF13, FGF14-AS2, FGF14-IT1,
FHIP1A, FHIP1A-DT, FHL2, FIRRE, FJX1, FKBP5, FKBP7, FKTN-AS1, FLII, FLJ30679, FLVCR1, FLVCR1-DT, FMN1, FMNL3, FMR1, FMR1NB, FN1, FN3K, FNDC3A, FNIP1, FNIP2, FOXA1, FOXD1, FOXD3-AS1, FOXH1,
FOXN2, FOXN3, FOXO4, FOXP4, FOXP4-AS1, FOXRED2, FPGS, FRAT2, FRG1, FRG1-DT, FRG1BP, FRG1CP, FRMD6, FSD1, FTCDNL1, FTH1P29, FUNDC2, FUOM, FXYD4, FXYD6, FYCO1, FYTTD1, FZD9, G0S2, GAB2,
GAB4, GABPB2, GABRE, GAD1, GADD45G, GALK2, GALNT11, GALNT12, GALNT2, GALT, GAR1, GAR1-DT, GAREM2, GARNL3, GAS6-DT, GATA5, GATAD2A, GATB, GATD1, GBA1, GBX2, GCC1, GCFC2, GCK, GCSAML,
GDF15, GDI2, GET4, GFOD1, GFY, GGA1, GGACT, GGT1, GID8, GINS1, GINS2, GINS3, GIPC1, GLCCI1, GLG1, GLIS2, GLOD4, GLS2, GM2A, GNA13, GNB1L, GNG12-AS1, GNG4, GNL1, GNL3,
GNL3L, GOLGA5, GOLGA8A, GOLIM4, GOLT1A, GOPC, GPC2, GPC3, GPCPD1, GPN3, GPR156, GPR180, GPR19, GPR3, GPR85, GPRASP3, GPRC5B, GPT2, GPX4, GRK3, GRK4, GRM4, GRM7, GRN, GRPEL1,
GSDMD, GSDME, GSR, GSTM3, GSTP1, GTF2E1, GTF2H1, GTF3A, GTF3C3, GTF3C4, GULP1, GUSB, GUSBP11, H2AC1, H2BC1, H3-3B, HARS1, HARS2, HAUS5, HAUS5-DT, HCFC1, HCG9, HDAC1, HDAC2, HDAC4,
HDAC4-AS1, HEATR4, HEBP2, HECTD1, HELZ, HEMK2, HERC2P2, HERC3, HES1, HES4, HEY2, HEY2-AS1, HGD, HGH1, HIBCH, HID1, HINFP, HINT1, HIPK2, HIPK3, HJURP, HLA-DMA, HLTF, HMGA1, HMGB3P22,
HMGN3, HMOX2, HMX2, HNF4G, HNRNPDL, HNRNPF, HNRNPL, HNRNPUL2, HNRNPUL2-BSCL2, HOMER2, HOXB3, HOXB6, HOXC-AS1, HOXC13, HPS5, HRAS, HSD11B1-AS1, HSF4, HSP90B1, HSPA4L, HSPBAP1, HSPG2, HTATIP2, HTRA2, HYLS1,
ICA1, ICAM4-AS1, ICAM5, ICE2, IFI16, IFI27L1, IFITM3, IFT140, IFT38, IFT56, IFT81, IFTAP, IGF2BP2, IGHV1-3, IGSF9, IKZF3, IL10RA, IL13RA1, IL17RA, IL18RAP, IL34, IL4I1, ILF3, ILF3-DT, ILKAP,
IMPA2, IMPACT, IMPDH2, ING4, INHBE, INKA2, INKA2-AS1, INPP5F, INTS7, IPMK, IQANK1, IQCH, IQCH-AS1, IQGAP2, IRF1, IRS1, ISG15, ISLR2, ISOC1, IST1, ISYNA1, ITGA2B, ITGA7, ITGA9-AS1, ITGAE,
ITGB4, ITGB8, ITIH5, ITPK1, ITPKA, ITPR3, IZUMO2, JAK3, JKAMP, JMJD6, JMJD8, JMY, KANK1, KANSL3, KANTR, KASH5, KAT14, KAT6B, KATNA1, KATNAL1, KAZALD1, KBTBD6-DT, KCNC3, KCNC4, KCNC4-DT,
KCNG3, KCNH1, KCNH2, KCNH4, KCNIP2-AS1, KCNK1, KCNMB3, KCNQ1OT1, KCNQ4, KCTD10, KCTD11, KCTD13, KCTD21-AS1, KCTD5, KDM3A, KDM7A, KDSR, KEAP1, KHDC1, KHDC1-AS1, KHDRBS1, KHK, KHNYN, KHSRP, KIAA0232,
KIAA0586, KIAA1143, KIAA1958, KIAA2013, KIF15, KIF17, KIF18B, KIF2A, KIFC1, KLC1, KLF11, KLF13, KLF4, KLHDC2, KLHL17, KLHL22, KLHL32, KLHL36, KLK2, KLKP1, KMT2C, KPNA3, KPNB1, KPNB1-DT, KRI1,
KRR1, KRTAP2-4, KRTAP5-14P, L2HGDH, L3HYPDH, LACTB2, LACTB2-AS1, LAMB3, LAMP1, LAMTOR1, LANCL2, LAP3, LARP1, LARP1B, LCA5L, LDLRAD3, LEF1, LEF1-AS1, LEKR1, LEMD3, LENG9, LETMD1, LGALS8, LGALS8-AS1, LGMN,
LHFPL2, LHX4, LIG3, LIG4, LIMD1, LIN7B, LIN9, LINC-PINT, LINC00327, LINC00426, LINC00467, LINC00607, LINC00629, LINC00665, LINC00668, LINC00689, LINC00839, LINC00933, LINC00958, LINC01192, LINC01194, LINC01215, LINC01234, LINC01252, LINC01270,
LINC01278, LINC01285, LINC01287, LINC01347, LINC01366, LINC01409, LINC01436, LINC01504, LINC01551, LINC01564, LINC01606, LINC01623, LINC01686, LINC01756, LINC02068, LINC02105, LINC02125, LINC02166, LINC02213, LINC02282, LINC02321, LINC02482, LINC02610, LINC02683, LINC02777,
LINC02863, LINC02872, LINC02901, LINC02980, LINC02981, LINC02983, LINC02985, LINC03011, LINC03102, LINGO1, LIPG, LMCD1, LMLN, LMO7, LMO7-AS1, LOC100130612, LOC100133252, LOC100419318, LOC100419928, LOC100996660, LOC101928295, LOC101929408, LOC105369167, LOC105370532, LOC105370921,
LOC105371062, LOC105371083, LOC105373440, LOC105374524, LOC105374655, LOC105376944, LOC105377603, LOC124900193, LOC124901355, LOC124902108, LOC124902629, LOC124904613, LOC124905119, LOC124906209, LOC283683, LOC284798, LOC791091, LOC93429, LONP1, LONRF3, LPCAT1, LRAT, LRATD1, LRIG1, LRP5,
LRRC56, LRRC58, LRRC8B, LSS, LTAP1, LTBP4, LTV1, LUC7L, LUC7L3, LY75, LY75-CD302, LYAR, LYN, LYPD4, LYPD5, LYRM2, LZTFL1, LZTR1, LZTS1, MAD1L1, MADD, MAEA, MAG, MAGEB1, MAGI1,
MAJIN, MANSC1, MAP2K2, MAP3K15, MAP4, MAPK12, MAPK6, MAPK6-DT, MAPK8, MAPK8IP3, MAPKAPK3, MAPT, MARS2, MARVELD1, MAST2, MAT1A, MAZ, MBD1, MCCC2, MCFD2, MCM3AP-AS1, MCM7, MCM9, MCMBP, MCRIP1,
MCRIP2, MDGA1, MEAF6, MECP2, MED21, MEF2C, MEF2D, MEPCE, MEST, MET, Metazoa_SRP, METTL23, METTL26, METTL2A, METTL2B, METTL3, METTL5, METTL8, MEX3D, MFAP1, MFF, MFF-DT, MFSD1, MFSD12, MGAT1,
MGRN1, MIA3, MICA-AS1, MICU3, MID1IP1, MIDN, MIER2, MIF4GD, MIR100HG, MIR1293, MIR17HG, MIR193A, MIR2113HG, MIR3659HG, MIR3936HG, MIR4258, MIR4441, MIR4449, MIR4458HG, MIR4466, MIR4716, MIR4727, MIR4734, MIR5087, MIR5696,
MIR6090, MIR6508, MIR760, MIR7976, MIR9-3HG, MIS12, MISO1, MLF1, MLF1-DT, MLH3, MLLT1, MLLT10, MLXIP, MMP15, MMS22L, MNS1, MNX1, MON2, MORC1, MORC2, MORC3, MORF4L2, MOSPD2, MPDU1, MPDU1-AS1,
MPHOSPH6, MPLKIP, MR1, MREG, MRFAP1, MRM3, MRPL17, MRPL22, MRPS17, MRPS34, MRTO4, MS4A13, MSH5, MSH5-SAPCD1, MSH6, MSL2, MSL3P1, MTA3, MTFP1, MTHFD1, MTHFD2, MTHFS, MTHFSD, MTLN, MTMR12,
MTMR9LP, MTO1, MTR, MVK, MXD1, MYADM, MYBL2, MYL5, MYNN, MYO18A, MYO18B, MYO1C, MYOCOS, MYOM3, MYRIP, MZT1, N4BP2, NAA30, NAA50, NAA60, NACA2, NACA4P, NADK2, NAE1, NAIF1,
NAPEPLD, NAPSA, NATD1, NAV2, NBPF1, NCCRP1, NCKAP5L, NCOA2, NCOA4, NCOA7, NCR3LG1, NDE1, NDUFA10, NDUFAF2, NDUFAF5, NDUFB11, NDUFS1, NDUFS3, NDUFV1, NDUFV1-DT, NEK3, NETO2, NEURL2, NFATC1, NFATC3,
NFE2L1, NFIX, NFKB1, NFKBIA, NFKBIZ, NFYB, NGLY1, NHLRC3, NIPSNAP1, NKAIN1, NKIRAS1, NKX3-2, NLRP11, NLRP14, NLRP4, NME4, NME6, NMNAT3, NMRAL1, NNT, NOC2LP1, NOC3L, NOCT, NOP14, NOP56,
NPFFR2, NPHS1, NPRL2, NPTN, NPW, NR1H2, NR2C2AP, NR2F2, NR4A1, NRBF2, NRL, NSD2, NSD3, NSMCE4A, NSUN5, NSUN5P1, NSUN5P2, NT5C, NUCKS1, NUDT19P5, NUDT5, NUMBL, NUP155, NUP188, NUP205,
NUP37, NUP50, NUP50-DT, NUP62, NUP85, NXT1, OBSCN-AS1, OCA2, OCEL1, ODC1, ODF2, OGA, OGFOD2, OIP5-AS1, OLA1, OLFM2, OMA1, OPLAH, OPN3, OSBP, OSBPL8, OSGEP, OSGIN2, OTOP2, OTUD1,
OTUD4, OTX1, OXA1L, OXA1L-DT, OXCT1, PA2G4, PACRGL, PAFAH1B2, PAGE1, PAGE2B, PAGE5, PAK1, PAPPA, PAQR3, PARD3B, PARG, PARGP1, PARP1, PARP6, PARVA, PATL2, PAX6, PAXBP1, PBK, PBRM1,
PC, PCAT7, PCBP1-AS1, PCCA, PCCB, PCDH12, PCDHGA8, PCGF3-AS1, PCGF6, PCNX4, PCNX4-DT, PCOLCE, PCOLCE-AS1, PCYOX1, PDCD2L, PDCD5, PDCD6IPP2, PDE2A, PDE2A-AS1, PDE3B, PDE4A, PDHB, PDIA3, PDK1, PDK2,
PDK3, PDLIM1, PDPR, PDS5A, PDSS2, PDXP, PDXP-DT, PDZD8, PELI2, PER1, PER2, PET117, PEX10, PFKFB3, PFN1, PFN4, PGAP4, PGCKA1, PGGHG, PHACTR1, PHF14, PHF19, PHF20, PHF8, PHLPP2,
PI4K2B, PIEZO1, PIGZ, PIK3CD, PIK3CD-AS2, PIK3R3, PIK3R4, PIM3, PIMREG, PINK1, PIP4K2A, PIP4P1, PIP5K1A, PITPNA, PITX1, PIWIL4, PKD1L2, PKN1, PKP4, PLAAT3, PLAC1, PLBD1, PLBD1-AS1, PLCB2, PLD6,
PLEKHG4, PLEKHJ1, PLK3, PLOD3, PLSCR3, PLXDC1, PMAIP1, PMPCA, PMS2, PMS2CL, PNMA3, PNPLA3, PNPLA8, PNPT1, POC1B-GALNT4, PODXL2, POGLUT3, POLD1, POLE2, POLE4, POLG2, POLI, POLR1B, POLR1F, POLR2F-AS1,
POLR2I, POLR2M, POLR3A, POLR3G, POMGNT2, POP7, POPDC2, POT1, POU2F1, POU2F2, POU3F1, POU3F2, POU4F1, PPAT, PPCS, PPFIA3, PPFIA4, PPIAP30, PPIH, PPM1B, PPM1G, PPM1M, PPM1N, PPME1, PPP1R14B,
PPP1R14C, PPP1R3B, PPP1R3E, PPP1R3F, PPP2R3C, PPP4C, PPP4R1, PPP4R2, PPP6C, PPP6R2, PPT1, PRDM10, PRDM15, PRDM2, PRECSIT, PRELID3A, PRICKLE1, PRICKLE3, PRKAG1, PRKAG2, PRKAR1A, PRKAR2B, PRKD3, PRKD3-DT, PRMT2IP,
PROCA1, PROCR, PRORP, PROSER1, PROSER2-AS1, PRPF38B, PRPF40B, PRPSAP1, PRR16, PRR3, PRXL2A, PSAP, PSD, PSD2-AS1, PSEN2, PSG6, PSMA1, PSMC2, PSMC3IP, PSMD3, PSME4, PSTK, PTDSS1, PTDSS2, PTEN,
PTGES3L, PTGES3L-AARSD1, PTGFRN, PTHLH, PTMA, PTP4A1, PTP4A2, PTPMT1, PTPRH, PTPRS, PUF60, PUM1, PUM2, PURA, PYGB, PYGM, QTRT2, R3HDM1, R3HDM2, R3HDM2-DT, RAB27A, RAB33B, RAB35, RAB3GAP2, RAB40B,
RAB7A, RAB8A, RABL6, RAD23B, RAD51, RAD51-AS1, RAD51C, RAD9A, RAD9B, RALGDS, RAMAC, RAN, RANBP2, RANBP3, RANBP3-DT, RAP1B, RAP1GDS1, RAP2B, RAPGEFL1, RASAL2, RASAL2-AS1, RASD2, RASGRP1, RASGRP3, RASSF1,
RAVER2, RBBP4, RBKS, RBM10, RBM12, RBM26, RBM28, RBM3, RBM33, RBM4, RBM6, RCBTB2, RCN1, RCSD1, RDH10-AS1, RDM1, RECQL5, REEP3, REEP4, RELL1, RELN, REPIN1, REV1, REX1BD, RFC1,
RFX2, RFX5, RGCC, RGS14, RGS20, RHBDD1, RHBDD3, RHD, RHOC, RHOF, RHOG, RHOQ, RHOV, RIOK2, RIOX2, RMC1, RMDN1, RMDN2, RMDN3, RMI2, RMND1, RMP64, RN7SL521P, RN7SL552P, RN7SL692P,
RN7SL719P, RNA5S12, RNA5S17, RNA5SP146, RNA5SP174, RNA5SP404, RNA5SP528, RNA5SP89, RNASEH1, RNASEH2A, RNF103, RNF103-CHMP3, RNF126, RNF130, RNF144A, RNF145, RNF149, RNF157, RNF2, RNF207, RNF227, RNF32, RNF32-DT, RNF4, RNF8,
RNU11, RNU2-17P, RNU5B-1, RNU5F-1, RNU6-1055P, RNU6-939P, RNU6ATAC, RNU7-27P, RNVU1-21, RNVU1-22, RNVU1-23, ROCK1P1, RORA-AS1, RPA2, RPA3, RPL10, RPL15, RPL22, RPL23AP77, RPL26P4, RPL31, RPL32, RPRD1B, RPS20, RPS23,
RPS27AP4, RPS2P6, RPS6KA5, RPS6KC1, RPSAP31, RSPH3, RTBDN-AS1, RTEL1, RTKN, RTL10, RTN4RL2, RUBCN, RUNDC1, RUVBL1, RYK, S100A14, S100Z, SACK1A, SAGE1, SAMM50, SAMMSON, SART3, SASS6, SATB2, SAXO5,
SAYSD1, SBF2-AS1, SCAF4, SCAMP5, SCAND3, SCAPER, SCCPDH, SCFD2, SCG3, SCIN, SCLT1, SCMH1, SCMH1-DT, SCML2, SCN5A, SCNN1B, SCO2, SCRIB, SCYL2P1, SDAD1, SDAD1P1, SDF4, SDK1, SEC14L1, SEC1P,
SEC23IP, SEC61A1, SECISBP2, SEH1L, SELENON, SELPLG, SEPTIN11, SEPTIN5, SEPTIN7P11, SERF2, SERPINE1, SERPINE2, SERTAD1, SESN1, SESTD1, SET, SETD5, SETMAR, SF3A2, SFMBT1, SFSWAP, SFT2D2, SFT2D3, SFXN4, SGF29,
SGMS1, SGO2, SGSM1, SGTA, SH2D6, SH3BGR, SH3BP2, SH3KBP1, SH3PXD2B, SH3TC1, SH3YL1, SHB, SHC1, SHC4, SHLD1, SHLD2, SHQ1, SHTN1, SIDT2, SIGIRR, SIGLEC6, SIGMAR1, SIMC1, SIPA1L3, SIRT1,
SIRT5, SKA3, SLBP, SLC12A8, SLC12A9, SLC12A9-AS1, SLC15A4, SLC17A5, SLC22A15, SLC22A5, SLC25A10, SLC25A13, SLC25A14, SLC25A33, SLC25A36, SLC25A4, SLC25A42, SLC25A43, SLC25A6, SLC26A4, SLC27A2, SLC28A2-AS1, SLC29A1, SLC2A4, SLC2A8,
SLC2A9, SLC33A1, SLC35A4, SLC35D4, SLC35F2, SLC36A4, SLC37A4, SLC38A1, SLC38A5, SLC38A9, SLC39A8, SLC41A2, SLC44A1, SLC46A3, SLC49A4, SLC4A2, SLC60A2, SLC60A2-DT, SLC66A1, SLC67A1, SLC6A13, SLC6A16, SLC7A5, SLC7A5P1, SLC7A6,
SLC7A8, SLC8A2, SLC9A3-OT1, SLC9A5, SLC9B1, SLC9B2, SLC9C2, SLCO2B1, SLCO4A1, SLF2, SMAD2, SMAD3, SMARCA4, SMARCAD1, SMARCAD1-DT, SMARCAL1, SMC3, SMC5, SMG1, SMG1P3, SMG7, SMG7-AS1, SMG9, SMIM12, SMIM2-AS1,
SMPD1, SMPD2, SMURF2, SNAI1, SNCA, SNHG12, SNHG17, SNHG4, SNN, SNORA16A, SNORA26, SNORA50C, SNORA74B, SNORD54, SNORD84, SNRK, SNRPA, SNRPD1, SNX25, SNX27, SNX30, SNX30-DT, SNX9, SOCS4, SOCS5,
SOD2, SOHLH2, SORBS1, SORD, SOX21, SOX21-AS1, SP9, SPAG7, SPART, SPART-AS1, SPATA31A6, SPATS2L, SPCS3-AS1, SPECC1, SPECC1-DT, SPG11, SPHK1, SPIN4, SPINDOC, SPIRE2, SPO11, SPOP, SPOPL, SPOUT1, SPRYD4,
SRCIN1, SRD5A3, SRFBP1, SRGAP2, SRP19, SRRM2, SRRM2-AS1, SSBP4, SSC4D, SSR3, ST20, ST20-MTHFS, ST3GAL1, ST3GAL3, ST3GAL5, ST6GAL1, ST6GALNAC3, STAB1, STAG3, STAG3L5P, STAP2, STARD10, STAT1, STAT3, STAT5A,
STC2, STEAP1, STEAP2, STEAP2-AS1, STK25, STK32B, STKLD1, STON2, STOX1, STRADA, STRN, STUB1, STX2, STX4, SUGCT, SUGP2, SUGT1, SUGT1-DT, SUGT1P3, SUN2, SUN3, SURF4, SURF6, SUV39H2, SYCP1,
SYCP2, SYCP2L, SYK, SYNCRIP, SYNGR4, SYP, SYT5, TAGLN2, TAOK2, TARS2, TASOR, TASOR2, TATDN2, TBC1D13, TBC1D15, TBCB, TBCD, TBL1X, TBL1XR1, TBX10, TBX15, TBX6, TBXAS1, TCAM1P, TCERG1,
TCF25, TCF4, TCFL5, TCP10L, TCP11, TDG, TDP1, TDP2, TDRD15, TDRD5, TDRKH, TDRKH-AS1, TEAD3, TEAD4, TEDC2, TEF, TELO2, TENT5A, TERLR1, TES, TESK2, TEX10, TEX11, TEX14, TEX14BP,
TEX19, TEX22, TEX30, TEX55, TFB1M, TGFB2, TGFBRAP1, TGIF1, TGIF2, TH2LCRR, THAP5, THAP6, THAP7, THAP7-AS1, THBS3-AS1, THUMPD1, THUMPD3-AS1, TIAL1, TIGD1, TIGD2, TIGD7, TIMM22, TIMM23, TIMM23B, TIMM44,
TIMM9, TINF2, TK2, TLCD3A, TLCD3B, TLE3, TLE6, TLL2, TM7SF3, TM9SF1, TMBIM4, TMBIM6, TMCC1, TMCO4, TMCO6, TMED1, TMED3, TMEM116, TMEM117, TMEM121, TMEM123, TMEM123-DT, TMEM132E, TMEM143, TMEM14C,
TMEM154, TMEM161A, TMEM164, TMEM186, TMEM231, TMEM243, TMEM263, TMEM268, TMEM80, TMPO-AS1, TMX3, TNFRSF10A, TNFRSF10A-DT, TNFRSF14, TNFRSF1B, TNFRSF21, TNFRSF8, TNFSF10, TNK2, TNKS, TNKS2, TNKS2-DT, TNRC6C, TOB1, TOB1-AS1,
TOLLIP, TOMM20L, TOMM34, TONSL, TOPORS, TOR3A, TP53, TPTEP1, TRA2B, TRAF4, TRAJ7, TRAM1, TRAP1, TRAPPC8, TRIB3, TRIM32, TRIM33, TRIM36, TRIM45, TRIM59, TRIM59-IFT80, TRIM8, TRIP12, TRIP13, TRIP6,
TRMT10B, TRMT13, TRNAU1AP, TRPC4AP, TRPV2, TRPV3, TSKU, TSKU-AS1, TSLIG1, TSPAN12, TSPAN14, TSPO, TSSC2, TSSK3, TTC12, TTC12-DT, TTC19, TTC21B, TTC28-AS1, TTC33, TTC39A, TTC41P, TTC9C, TUBA3C, TUBB4B,
TUSC3, TUT4, TVP23B, TXLNA, TXN, TXNL4A, TXNRD1, TYK2, U2AF2, U95743.1, UBAC1, UBAP2L, UBE2B, UBE2D2, UBE2D4, UBE2E1, UBE2E3, UBE2G2, UBE2M, UBE2Q1, UBE2Q2P1, UBE2Q2P12, UBE2Q2P13, UBE2V2, UBE3C,
UBL4A, UBQLN2, UBR4, UBR5, UBTF, UCHL3, UCP3, UFSP1, UGGT2, ULK3, UNC93B1, UNG, UPB1, UPF2, UQCC1, UQCC6, URAHP, URB1, URGCP, URI1, USH1G, USP14, USP2, USP2-AS1, USP27X,
USP27X-DT, USP3, USP32P1, USP37, USP44, USP49, UTP11, UTP14A, UVSSA, VAC14, Vault-3, VCF2, VEGFA, VEZT, VGLL4, VMA21, VPS13A-AS1, VPS13C, VPS16, VPS29, VPS45, VPS4B, VRK3, VSIG10, VSIG10L,
VTRNA2-1, WAPL, WASHC4, WDHD1, WDR26, WDR36, WDR81, WDR89, WHR1, WHRN, WIPF1, WNT1, WNT2B, WNT3, WRAP53, WT1, WT1-AS, WTAP, WWC2-AS2, WWP2, XKR9, XPO7, XPOTP1, XXYLT1, XYLB,
XYLT2, YPEL3, YTHDF1, YWHAH, Y_RNA, Z95114.4, Z99572.1, Z99943.1, ZAR1L, ZBTB10, ZBTB14, ZBTB32, ZBTB33, ZBTB35, ZBTB38, ZBTB49, ZBTB9, ZC2HC1C, ZC3H12D, ZCCHC7, ZDHHC21, ZFAND6, ZFAT, ZFP90, ZFPM1,
ZFR, ZFR2, ZFYVE27, ZFYVE28, ZHX1, ZIC2, ZIK1, ZMAT1, ZMIZ2, ZMYM4, ZMYND11, ZMYND12, ZNF12, ZNF134, ZNF140, ZNF195, ZNF202, ZNF214, ZNF217, ZNF219, ZNF22-AS1, ZNF229, ZNF232-AS1, ZNF239, ZNF24,
ZNF248, ZNF250, ZNF253, ZNF268, ZNF280C, ZNF280D, ZNF283, ZNF286B, ZNF292, ZNF30, ZNF304, ZNF311, ZNF32, ZNF331, ZNF343, ZNF395, ZNF398, ZNF41, ZNF417, ZNF420, ZNF425, ZNF426, ZNF426-DT, ZNF438, ZNF444,
ZNF451, ZNF473, ZNF485, ZNF496, ZNF510, ZNF529, ZNF529-AS1, ZNF542P, ZNF57, ZNF573, ZNF574, ZNF580, ZNF581, ZNF584, ZNF586, ZNF589, ZNF596, ZNF598, ZNF616, ZNF628, ZNF638, ZNF644, ZNF667, ZNF667-AS1, ZNF696,
ZNF7, ZNF75A, ZNF77, ZNF771, ZNF775, ZNF780B, ZNF782, ZNF785, ZNF821, ZNF844, ZNHIT1, ZNRD2, ZNRF2, ZRANB3, ZSCAN2, ZSCAN25, ZSCAN30, ZSWIM6, ZSWIM7, ZXDC
